Organism: Rattus norvegicus
Source: Rat Genome Database disease ontology annotations
Evidence codes: ISO sequence orthology

Genes annotated directly (1):
- Pigb (phosphatidylinositol glycan anchor biosynthesis, class B): ISO from OMIM; ISO from ClinVar PMID:16199547

Disease: developmental and epileptic encephalopathy 80
A developmental and epileptic encephalopathy characterized by onset in the first year of life of refractory seizures, severe global developmental delay, and defective synthesis of glycosylphosphatidylinositol that has material basis in homozygous or compound heterozygous mutation in the PIGB gene on chromosome 15q21.3.
Identifier: DOID:0112216
Synonyms: DEE80; early infantile epileptic encephalopathy 80; EIEE80; glycophosphatidylinositol biosynthesis defect 20; glycosylphosphatidylinositol biosynthesis defect 20; GPIBD20
Parent terms: is a early infantile epileptic encephalopathy; is a autosomal recessive disease; is a developmental and epileptic encephalopathy; is a Glycosylphosphatidylinositol Deficiency
